Compound: FM1-10
Species: Homo sapiens
Database: Probes & Drugs

Targets (5):
- CHRM3 (cholinergic receptor muscarinic 3): cellular pActivity 7.62
- CHRM4 (cholinergic receptor muscarinic 4): cellular pActivity 6.92
- CHRM1 (cholinergic receptor muscarinic 1): cellular pActivity 7.47
- CHRM2 (cholinergic receptor muscarinic 2): cellular pActivity 7.42
- CHRM5 (cholinergic receptor muscarinic 5): cellular pActivity 6.64
